Organism: Homo sapiens
Source: Enrichr library Enrichr Users Contributed Lists 2020
Set type: gene lists contributed by users
Resource: https://maayanlab.cloud/Enrichr

Genes (55):
GPR19, GPRC5C, GPR33, VN1R17P, NPY6RP, TAS2R41, TAS2R46, ADGRF3, GPR157, ADGRA1, TAS2R19, GPR171, ADGRG4, GPR176, OPN1MW, MRGPRG, TAS2R60, TAS2R33, FFAR3, ADGRF2P, GPR179, MRGPRX2, GPR141, ADGRF4, TAS2R43,
VN1R2, TAS2R45, TAS2R20, GPR153, TAS2R31, OPN1MW3, GPR20, GPR82, TAS2R30, VN1R3, GPR27, GPR156, TAS2R36, GPR146, MRGPRX4, GPR150, GPR25, OPN1MW2, ADGRE4P, TAS2R50, ADGRG7, ADGRG5, MRGPRX3, VN1R5, GPR21,
TAAR3P, TPRA1, OPN1LW, TAS2R42, GPR42

Gene list: Illuminating the Druggable Genome (IDG) Pharos Dark GPCRs Genes (45 genes, 4/29/20)
